microRNA set: negative regulation of dendritic cell differentiation (GO:2001199)
Species: Mus musculus
Database: miEAA, GO Annotations indirect mature

microRNAs (2):
- mmu-miR-2136
- mmu-miR-770-3p
